Transcription factor: ESR2 (estrogen receptor 2)
Species: Homo sapiens
Database: TransmiR v3, literature

Activated microRNAs (3):
- hsa-mir-24-1: PMID 22231442
- hsa-mir-27b: PMID 22231442
- hsa-mir-23b: PMID 22231442

Repressed microRNAs (3):
- hsa-mir-7: PMID 26931423
- hsa-mir-3194: A549, ChIP; PMID 35034634
- hsa-mir-30a: feedback loop; PMID 22231442
